monoatomic ion transmembrane transport
Drosophila melanogaster, Gene Ontology annotations

A process in which a monoatomic ion is transported across a membrane. Monatomic ions (also called simple ions) are ions consisting of exactly one atom.

Identifier: GO:0034220
Synonyms: ion membrane transport; transmembrane ion transport
Parent terms: is a monoatomic ion transport; is a transmembrane transport
Child terms with annotated genes: establishment or maintenance of transmembrane electrochemical gradient (2); monoatomic cation transmembrane transport (343); monoatomic anion transmembrane transport (51)
Aspect: biological process
Further genes annotated only to more specific terms: 329
Evidence codes: IBA biological aspect of ancestor; IDA direct assay; IEA electronic annotation; IMP mutant phenotype; ISS sequence or structural similarity

Genes annotated directly (5):
- Tmem63 (Transmembrane protein 63): involved in, IDA PMID:35780140
- pain (painless): involved in, IBA; IEA
- Piezo (piezo): involved in, IMP PMID:32649914; IEA
- Mpv17 (Mitochondrial inner membrane protein MPV17): involved in, IDA PMID:37810222
- nan (nanchung): involved in, IMP PMID:32649914; IEA

Genes annotated directly: involved in, IEA; IBA (11):
- nAChRalpha4 (nicotinic Acetylcholine Receptor alpha4)
- nAChRalpha3 (nicotinic Acetylcholine Receptor alpha3)
- nAChRalpha6 (nicotinic Acetylcholine Receptor alpha6)
- nAChRalpha2 (nicotinic Acetylcholine Receptor alpha2)
- nAChRalpha1 (nicotinic Acetylcholine Receptor alpha1)
- nAChRalpha7 (nicotinic Acetylcholine Receptor alpha7)
- NtR (NtR)
- nAChRalpha5 (nicotinic Acetylcholine Receptor alpha5)
- nAChRbeta1 (nicotinic Acetylcholine Receptor beta1)
- nAChRbeta2 (nicotinic Acetylcholine Receptor beta2)
- nAChRbeta3 (nicotinic Acetylcholine Receptor beta3)

Genes annotated directly: involved in, IEA (123):
Ir94h, Ir76b, pHCl-1, NaCP60E, eag, GluRIIB, CG8916, Ir52c, CngB, Trpml, Lcch3, CG42260, Ir60b, Sh, Ir94c, Ir7d, GluRIIA, Ir56c, KCNQ, Ir25a, Ir76a, Tmc, Ir68a, Ir8a, Ir67a,
Nmdar2, CG31693, Ir31a, Ir67b, pyx, sei, GluRIIC, SecCl, Pzl, Ir94e, CngA, para, Vha14-1, Cngl, Ir60d, Ca-alpha1T, Ir52a, Ir75a, Ir52b, Sfxn2, Ir62a, Ir75c, CG15719, Grik, Ir64a,
Ih, Ir94b, Ir10a, Sfxn1-3, ort, Ir68b, Ir94d, clumsy, Ir94f, Ir60e, Ir92a, Ir94a, Ir85a, Ir56d, Ir67c, GluRIA, Ekar, slo, GluRIIE, Ir20a, Vha14-2, Ir7c, Ir56b, Ir56a, CG6927,
Ir75d, Ir87a, Trpm, Ir47a, KaiR1D, CG13801, Ir21a, Ir51b, Ir7b, Ir60a, Ir7e, Shaw, pHCl-2, Grd, Shal, wtrw, Ir41a, Ir75b, Ir7a, TrpA1, Elk, Ir11a, CG11262, Ir48b, Ir7g,
alka, Ir93a, Ir40a, nompC, GluRIID, hoe1, hoe2, GluRIB, Nmdar1, Ir48c, HisCl1, Ir52d, Ir84a, Shawl, Ir100a, Ir54a, Shab, Rdl, Ir7f, CG11155, CG42638, GluClalpha, Ir94g

Genes annotated directly: involved in, ISS (68):
CG12355, CG14777, CG14778, CG1662, CG32262, CG32263, CG5906, CG7970, Gr10a, Gr10b, Gr21a, Gr22a, Gr22b, Gr22c, Gr22d, Gr22e, Gr22f, Gr23a, Gr28a, Gr28b, Gr2a, Gr32a, Gr33a, Gr36a, Gr36b,
Gr36c, Gr39a, Gr39b, Gr47a, Gr47b, Gr57a, Gr58a, Gr58b, Gr58c, Gr59a, Gr59b, Gr59c, Gr59d, Gr59e, Gr59f, Gr5a, Gr61a, Gr63a, Gr64a, Gr64b, Gr64c, Gr64d, Gr64e, Gr64f, Gr66a,
Gr68a, Gr77a, Gr85a, Gr89a, Gr8a, Gr92a, Gr93a, Gr93b, Gr93c, Gr93d, Gr94a, Gr97a, Gr98a, Gr98b, Gr98c, Gr98d, Gr9a, plh
